Gene list: heart endothelial cell
Species: Homo sapiens
Database: Harmonizome dataset TISSUES Text-mining Tissue Protein Expression Evidence Scores
Description: The endothelium, the layer of flat cells lining the closed spaces of the body such as the heart. (BRENDA Tissue and Enzyme Source Ontology, BTO_0004294)
Set type: tissue
Association: protein-tissue associations from automated text-mining of biomedical literature
Measurement: association by text-mining

Genes (71):
- VCAM1 (vascular cell adhesion molecule 1)
- TGFB1 (transforming growth factor beta 1)
- UBE2G1 (ubiquitin conjugating enzyme E2 G1)
- PTP4A2 (protein tyrosine phosphatase 4A2)
- TGFB2 (transforming growth factor beta 2)
- PITPNB (phosphatidylinositol transfer protein beta)
- RXFP4 (relaxin family peptide/INSL5 receptor 4)
- PITPNA (phosphatidylinositol transfer protein alpha)
- NOS3 (nitric oxide synthase 3)
- PROKR1 (prokineticin receptor 1)
- IL18 (interleukin 18)
- UBE2I (ubiquitin conjugating enzyme E2 I)
- NSL1 (NSL1 component of MIS12 kinetochore complex)
- FGF21 (fibroblast growth factor 21)
- PRMT2 (protein arginine methyltransferase 2)
- LILRA6 (leukocyte immunoglobulin like receptor A6)
- PAK4 (p21 (RAC1) activated kinase 4)
- TNF (tumor necrosis factor)
- KNG1 (kininogen 1)
- FGF2 (fibroblast growth factor 2)
- CD36 (CD36 molecule (CD36 blood group))
- RNF34 (ring finger protein 34)
- HLA-B (major histocompatibility complex, class I, B)
- ICAM1 (intercellular adhesion molecule 1)
- FGF1 (fibroblast growth factor 1)
- SELP (selectin P)
- HMOX1 (heme oxygenase 1)
- RHOA (ras homolog family member A)
- PTEN (phosphatase and tensin homolog)
- NFATC3 (nuclear factor of activated T cells 3)
- IL18BP (interleukin 18 binding protein)
- SLC27A1 (solute carrier family 27 member 1)
- MIR210 (microRNA 210)
- BAD (BCL2 associated agonist of cell death)
- CXCL3 (C-X-C motif chemokine ligand 3)
- IL1B (interleukin 1 beta)
- DCC (DCC netrin 1 receptor)
- AKT1 (AKT serine/threonine kinase 1)
- PDGFB (platelet derived growth factor subunit B)
- ANGPT2 (angiopoietin 2)
- FGF5 (fibroblast growth factor 5)
- NME4 (NME/NM23 nucleoside diphosphate kinase 4)
- NME3 (NME/NM23 nucleoside diphosphate kinase 3)
- IFNG (interferon gamma)
- SELE (selectin E)
- PDGFC (platelet derived growth factor C)
- CDC25B (cell division cycle 25B)
- COL18A1 (collagen type XVIII alpha 1 chain)
- THBS2 (thrombospondin 2)
- PROK2 (prokineticin 2)
- PTGIS (prostaglandin I2 synthase)
- PLA2G6 (phospholipase A2 group VI)
- PXN (paxillin)
- CDK1 (cyclin dependent kinase 1)
- ANGPT1 (angiopoietin 1)
- IRAK1 (interleukin 1 receptor associated kinase 1)
- SDC4 (syndecan 4)
- VWF (von Willebrand factor)
- P2RY2 (purinergic receptor P2Y2)
- FGFR1 (fibroblast growth factor receptor 1)
- HAS2 (hyaluronan synthase 2)
- CXCL16 (C-X-C motif chemokine ligand 16)
- ID3 (inhibitor of DNA binding 3)
- HES5 (hes family bHLH transcription factor 5)
- BMPR1A (bone morphogenetic protein receptor type 1A)
- GLA (galactosidase alpha)
- TICAM2 (TIR domain containing adaptor molecule 2)
- SCARB2 (scavenger receptor class B member 2)
- HEXA (hexosaminidase subunit alpha)
- MAPK11 (mitogen-activated protein kinase 11)
- XDH (xanthine dehydrogenase)
